# chemical compound excretion: decreased (fumaric acid)

Organism: Saccharomyces cerevisiae S288C
Source: Saccharomyces Genome Database phenotype annotations

Genes whose perturbation gives this phenotype (8):
- COX7 (cytochrome c oxidase subunit VII): null, classical genetics PMID:34584120
- CYC1 (cytochrome c isoform 1): null, classical genetics PMID:34584120
- CYC2 (oxidoreductase): null, classical genetics PMID:34584120
- GEP5 (Gep5p): null, classical genetics PMID:34584120
- IMP1 (endopeptidase catalytic subunit IMP1): null, classical genetics PMID:34584120
- MEF1 (Mef1p): null, classical genetics PMID:34584120
- PPA2 (inorganic diphosphatase PPA2): null, classical genetics PMID:34584120
- SDH2 (succinate dehydrogenase iron-sulfur protein subunit SDH2): null, classical genetics PMID:34584120

Parent terms: is a chemical compound excretion: decreased
